Organism: Drosophila melanogaster
Source: Gene Ontology annotations
Aspect: molecular function
Evidence codes: IBA biological aspect of ancestor

Genes annotated directly (1):
- Ipk2: enables, IBA

GO term: inositol tetrakisphosphate kinase activity
Catalysis of the reaction: inositol tetrakisphosphate + ATP = inositol pentakisphosphate + ADP.
Identifier: GO:0051765
Parent terms: is a phosphotransferase activity, alcohol group as acceptor; is a inositol phosphate kinase activity
Child terms with annotated genes: inositol-1,3,4,6-tetrakisphosphate 5-kinase activity (1)
